propylthiouracil
Homo sapiens, DSigDB

Evidence: approved drug, ChEMBL activity

Targets (4):
- CYP1A2 (cytochrome P450 family 1 subfamily A member 2)
- CYP2C19 (cytochrome P450 family 2 subfamily C member 19)
- CYP2C9 (cytochrome P450 family 2 subfamily C member 9)
- CYP2D6 (cytochrome P450 family 2 subfamily D member 6 (gene/pseudogene))
